Transcription factor: THAP11 (THAP domain containing 11) (part 1 of 3)
Species: Homo sapiens
Database: TFLink, small- and large-scale evidence

Targets (9858):
A1BG, A2M, A2ML1, AAAS, AADAT, AAGAB, AAK1, AAMDC, AAMP, AAR2, AARS1, AARS2, AARSD1, AASDH, AATF, ABAT, ABCA1, ABCA10, ABCA2, ABCA3, ABCA4, ABCA7, ABCB10, ABCB6, ABCB7,
ABCB8, ABCB9, ABCC10, ABCC11, ABCC12, ABCC2, ABCC3, ABCC5, ABCC6, ABCD3, ABCD4, ABCE1, ABCF1, ABCF2, ABCF3, ABCG1, ABCG5, ABHD10, ABHD11, ABHD12, ABHD13, ABHD14B, ABHD16A, ABHD17A, ABHD17B,
ABHD18, ABHD2, ABHD5, ABHD6, ABHD8, ABI1, ABI2, ABITRAM, ABLIM2, ABR, ABRAXAS1, ABRAXAS2, ABT1, ABTB1, ABTB2, ACAA1, ACACA, ACACB, ACAD10, ACAD11, ACAD8, ACAD9, ACADM, ACADS, ACADSB,
ACADVL, ACAP2, ACAP3, ACAT1, ACBD3, ACBD4, ACBD5, ACBD6, ACBD7, ACCS, ACD, ACER2, ACIN1, ACKR2, ACLY, ACO1, ACO2, ACOT13, ACOT2, ACOT7, ACOT8, ACOT9, ACOX1, ACOX2, ACOX3,
ACP1, ACP2, ACP6, ACSF2, ACSF3, ACSL3, ACSL5, ACSL6, ACSM1, ACSM3, ACSM5, ACSS2, ACSS3, ACTB, ACTG1, ACTL6A, ACTL6B, ACTMAP, ACTN2, ACTN3, ACTN4, ACTR10, ACTR1A, ACTR1B, ACTR2,
ACTR3, ACTR3B, ACTR3C, ACTR6, ACTR8, ACTRT3, ACVR1, ACY1, ACY3, ACYP2, ADAM10, ADAM15, ADAM17, ADAM22, ADAM28, ADAMTS17, ADAMTSL5, ADAP1, ADAP2, ADAR, ADAT1, ADAT2, ADAT3, ADCK1, ADCK5,
ADCY10, ADCY6, ADCY9, ADD1, ADD3, ADGRA3, ADGRB3, ADGRE3, ADGRF3, ADGRG1, ADGRG3, ADGRG6, ADGRL1, ADGRL2, ADH5, ADH6, ADHFE1, ADIPOR1, ADIPOR2, ADISSP, ADK, ADNP, ADNP2, ADO, ADORA2A,
ADPGK, ADPRHL1, ADPRM, ADPRS, ADRA1A, ADRA1D, ADRA2A, ADRA2C, ADRM1, ADSL, ADSS1, ADSS2, AEBP2, AEN, AFF1, AFF4, AFG1L, AFG2A, AFG2B, AFG3L2, AFMID, AFP, AFTPH, AGA, AGAP1,
AGAP3, AGBL2, AGBL5, AGFG1, AGFG2, AGGF1, AGK, AGL, AGMAT, AGO1, AGO2, AGO3, AGPAT1, AGPAT3, AGPAT5, AGPS, AGRN, AGT, AGTPBP1, AGXT, AHCTF1, AHCY, AHCYL1, AHCYL2, AHDC1,
AHI1, AHNAK, AHRR, AHSA1, AHSG, AIDA, AIFM1, AIFM2, AIG1, AIMP1, AIMP2, AIP, AIRIM, AJAP1, AJUBA, AK1, AK2, AK3, AK4, AK6, AK9, AKAIN1, AKAP1, AKAP10, AKAP11,
AKAP13, AKAP17A, AKAP19, AKAP3, AKAP8, AKAP8L, AKAP9, AKIP1, AKIRIN1, AKIRIN2, AKR1A1, AKR1B1, AKR1C1, AKR1C3, AKR1C4, AKR7A2, AKT1, AKT1S1, AKT2, AKTIP, ALAD, ALAS1, ALCAM, ALDH18A1, ALDH1A2,
ALDH1B1, ALDH1L1, ALDH3A2, ALDH3B1, ALDH4A1, ALDH7A1, ALDOA, ALDOC, ALG1, ALG10, ALG10B, ALG11, ALG12, ALG13, ALG14, ALG1L1P, ALG2, ALG3, ALG5, ALG6, ALG8, ALG9, ALKBH1, ALKBH2, ALKBH3,
ALKBH4, ALKBH5, ALKBH6, ALKBH7, ALKBH8, ALMS1, ALOX12B, ALOXE3, ALPK1, ALS2, ALYREF, AMACR, AMBP, AMBRA1, AMD1, AMDHD1, AMDHD2, AMER1, AMER3, AMFR, AMMECR1L, AMN, AMN1, AMOTL2, AMPD2,
AMT, AMZ2, ANAPC1, ANAPC10, ANAPC11, ANAPC13, ANAPC15, ANAPC16, ANAPC2, ANAPC4, ANAPC5, ANAPC7, ANG, ANGEL1, ANGEL2, ANGPTL8, ANKAR, ANKEF1, ANKFY1, ANKHD1, ANKHD1-EIF4EBP3, ANKIB1, ANKLE2, ANKMY1, ANKMY2,
ANKRA2, ANKRD1, ANKRD11, ANKRD12, ANKRD13A, ANKRD13B, ANKRD13C, ANKRD13C-DT, ANKRD13D, ANKRD16, ANKRD17, ANKRD2, ANKRD20A3P, ANKRD20A4P, ANKRD23, ANKRD24, ANKRD26, ANKRD27, ANKRD31, ANKRD34A, ANKRD36, ANKRD36C, ANKRD37, ANKRD39, ANKRD40,
ANKRD42, ANKRD44, ANKRD46, ANKRD49, ANKRD52, ANKRD54, ANKRD6, ANKRD62, ANKRD65, ANKS1A, ANKS3, ANKS6, ANKZF1, ANLN, ANO10, ANO6, ANO7, ANO8, ANO9, ANP32A, ANP32B, ANP32E, ANTKMT, ANXA11, ANXA2,
ANXA2R, ANXA4, AOPEP, AP1AR, AP1B1, AP1G1, AP1G2, AP1M1, AP1S1, AP1S3, AP2A1, AP2B1, AP2M1, AP2S1, AP3B1, AP3B2, AP3D1, AP3M1, AP3M2, AP3S1, AP3S2, AP4B1, AP4E1, AP4M1, AP4S1,
AP5B1, AP5M1, AP5S1, AP5Z1, APBA1, APBA3, APBB1, APBB2, APBB3, APC, APEH, APEX1, APEX2, APH1A, API5, APIP, APLF, APLP2, APMAP, APOA1, APOA2, APOB, APOBEC3B, APOC2, APOC3,
APOC4, APOF, APOH, APOL1, APOL2, APOL6, APOLD1, APOM, APOO, APOOL, APPBP2, APPL1, APPL2, APRT, APTX, AQP3, AQP7, AQR, ARAF, ARAP1, ARAP3, ARB2A, ARC, ARCN1, AREL1,
ARF1, ARF3, ARF4, ARF5, ARF6, ARFGAP1, ARFGAP2, ARFGAP3, ARFGEF1, ARFGEF2, ARFIP1, ARFIP2, ARFRP1, ARG2, ARGLU1, ARHGAP1, ARHGAP11A, ARHGAP11B, ARHGAP12, ARHGAP17, ARHGAP18, ARHGAP19, ARHGAP21, ARHGAP22, ARHGAP24,
ARHGAP25, ARHGAP26, ARHGAP27, ARHGAP29, ARHGAP33, ARHGAP4, ARHGAP40, ARHGAP42, ARHGAP44, ARHGAP45, ARHGDIA, ARHGEF1, ARHGEF11, ARHGEF12, ARHGEF16, ARHGEF17, ARHGEF18, ARHGEF2, ARHGEF28, ARHGEF3, ARHGEF37, ARHGEF39, ARHGEF7, ARHGEF9, ARID1A,
ARID1B, ARID2, ARID3B, ARID4A, ARID4B, ARID5A, ARID5B, ARIH1, ARIH2, ARK2C, ARK2N, ARL1, ARL10, ARL13B, ARL14EP, ARL16, ARL17A, ARL2, ARL2-SNX15, ARL3, ARL4D, ARL5A, ARL5B, ARL6, ARL6IP1,
ARL6IP4, ARL6IP5, ARL6IP6, ARL8B, ARLN, ARMC1, ARMC10, ARMC2, ARMC5, ARMC6, ARMC7, ARMC8, ARMC9, ARMH1, ARMH3, ARMH4, ARNT, ARPC1A, ARPC2, ARPC3, ARPC4, ARPC4-TTLL3, ARPC5, ARPC5L, ARPP19,
ARRB1, ARRB2, ARRDC1, ARRDC2, ARRDC3, ARRDC4, ARSB, ARSF, ARSG, ARSH, ARSK, ARV1, ARX, ASAH1, ASAH2B, ASAP1, ASAP2, ASB1, ASB13, ASB3, ASB6, ASB7, ASB8, ASCC1, ASCC2,
ASCC3, ASDURF, ASF1A, ASF1B, ASGR1, ASGR2, ASH1L, ASH2L, ASIC1, ASIC3, ASL, ASMTL, ASNS, ASNSD1, ASPDH, ASPH, ASPHD1, ASPHD2, ASPSCR1, ASTE1, ASTL, ASXL1, ASXL2, ATAD1, ATAD2,
ATAD2B, ATAD3A, ATAD3B, ATAD3C, ATAD5, ATAT1, ATE1, ATF1, ATF2, ATF3, ATF4, ATF5, ATF6, ATF6B, ATF7, ATF7-NPFF, ATF7IP, ATG10, ATG101, ATG12, ATG13, ATG14, ATG16L1, ATG16L2, ATG2A,
ATG3, ATG4A, ATG4B, ATG4C, ATG5, ATG7, ATG9A, ATIC, ATL1, ATL2, ATL3, ATM, ATMIN, ATN1, ATOH8, ATOSA, ATOSB, ATOX1, ATP10D, ATP11A, ATP11B, ATP11C, ATP13A1, ATP13A2, ATP13A4,
ATP1A1, ATP1B1, ATP1B3, ATP23, ATP2A2, ATP2B4, ATP2C1, ATP4A, ATP5F1A, ATP5F1B, ATP5F1C, ATP5F1D, ATP5F1E, ATP5IF1, ATP5MC1, ATP5MC2, ATP5MC3, ATP5ME, ATP5MF, ATP5MF-PTCD1, ATP5MG, ATP5MJ, ATP5MK, ATP5PB, ATP5PD,
ATP5PF, ATP5PO, ATP6AP1, ATP6AP1L, ATP6AP2, ATP6V0A1, ATP6V0A2, ATP6V0B, ATP6V0C, ATP6V0D1, ATP6V1A, ATP6V1C1, ATP6V1D, ATP6V1E1, ATP6V1F, ATP6V1G1, ATP6V1G2, ATP6V1G2-DDX39B, ATP6V1H, ATP7A, ATP7B, ATP8A1, ATP9B, ATPAF1, ATPAF2,
ATPSCKMT, ATR, ATRAID, ATRIP, ATRN, ATRX, ATXN1, ATXN10, ATXN1L, ATXN2, ATXN2L, ATXN3, ATXN7, ATXN7L1, ATXN7L2, ATXN7L3, ATXN7L3B, AUNIP, AUP1, AURKA, AURKAIP1, AUTS2, AVIL, AVL9, AVPI1,
AXDND1, AXIN2, AZGP1, AZI2, AZIN1, B2M, B3GALNT2, B3GALT6, B3GAT3, B3GLCT, B3GNT3, B4GALNT1, B4GALT2, B4GALT3, B4GALT4, B4GALT7, B4GAT1, B9D1, B9D2, BAALC, BABAM1, BABAM2, BACE1, BAD, BAG1,
BAG4, BAG5, BAG6, BAHCC1, BAHD1, BAIAP2, BAIAP2L1, BAIAP2L2, BAIAP3, BAK1, BAMBI, BANF1, BANP, BAP1, BAP18, BARHL1, BATF2, BAX, BAZ1B, BAZ2A, BAZ2B, BBC3, BBIP1, BBOX1, BBS1,
BBS10, BBS2, BBS7, BBS9, BCAM, BCAP29, BCAP31, BCAR1, BCAR3, BCAS2, BCAS3, BCAS4, BCAT1, BCAT2, BCCIP, BCDIN3D, BCKDHA, BCKDHB, BCKDK, BCL10, BCL2L1, BCL2L11, BCL2L12, BCL2L13, BCL2L2,
BCL3, BCL6, BCL6B, BCL7B, BCL7C, BCL9L, BCLAF1, BCORL1, BCS1L, BDH2, BDP1, BECN1, BEND3, BEND6, BEST1, BET1, BET1L, BFAR, BFSP1, BHLHA15, BICD1, BICD2, BICDL1, BICRA, BICRAL,
BIK, BIN1, BIN3, BIRC2, BIRC5, BIRC6, BIVM, BIVM-ERCC5, BKGD, BLCAP, BLM, BLMH, BLOC1S1, BLOC1S2, BLOC1S3, BLOC1S4, BLOC1S5, BLOC1S5-TXNDC5, BLOC1S6, BLTP1, BLTP2, BLVRA, BLZF1, BMF, BMP1,
BMP2K, BMP4, BMPR1A, BMPR2, BMS1, BNIP1, BNIP2, BNIP3, BNIP3L, BOD1, BOD1L1, BOK, BOLA1, BOLA3, BOP1, BORA, BORCS5, BORCS7, BORCS7-ASMT, BORCS8, BPGM, BPHL, BPNT1, BPNT2, BPTF,
BRAF, BRAP, BRAT1, BRCA1, BRCA2, BRCC3, BRD1, BRD10, BRD2, BRD3, BRD3OS, BRD4, BRD7, BRD8, BRD9, BRF1, BRF2, BRI3, BRI3BP, BRIX1, BRK1, BRME1, BRMS1, BRMS1L, BROX,
BRPF1, BRPF3, BRSK1, BRWD1, BRWD3, BSCL2, BSDC1, BSG, BST2, BTAF1, BTBD1, BTBD10, BTBD16, BTBD19, BTBD2, BTBD3, BTBD7, BTD, BTF3, BTF3L4, BTG1, BTG3, BTK, BTRC, BUB1,
BUB1B, BUB3, BUD13, BUD23, BUD31, BYSL, BZW1, BZW2, C10orf143, C11orf24, C11orf52, C11orf65, C11orf68, C11orf71, C11orf98, C12orf43, C12orf57, C12orf60, C12orf76, C14orf119, C14orf93, C15orf40, C16orf46, C16orf86, C16orf95,
C17orf100, C17orf113, C17orf75, C18orf21, C18orf32, C18orf54, C19orf12, C19orf25, C19orf38, C19orf44, C19orf47, C19orf48P, C19orf53, C19orf73, C19orf81, C1D, C1GALT1, C1GALT1C1, C1GALT1C1L, C1orf105, C1orf122, C1orf159, C1orf174, C1orf35, C1orf50,
C1orf52, C1orf53, C1orf74, C1QBP, C1QL1, C1QL4, C1QTNF1, C1QTNF6, C1RL, C1S, C2, C20orf96, C21orf58, C21orf91, C22orf23, C22orf46P, C2CD2, C2CD2L, C2CD3, C2CD4A, C2CD4C, C2CD5, C2orf15, C2orf42, C2orf68,
C2orf69, C2orf72, C2orf76, C2orf81, C2orf92, C3, C3orf38, C3orf52, C3orf80, C4BPA, C4BPB, C4orf33, C4orf36, C4orf46, C5orf15, C5orf22, C5orf24, C5orf34, C5orf47, C5orf58, C5orf63, C6orf120, C6orf47, C6orf52, C6orf62,
C6orf89, C7orf25, C7orf57, C8A, C8G, C8orf33, C8orf44, C8orf76, C8orf82, C9orf43, C9orf72, C9orf78, C9orf85, CA11, CA13, CA14, CA2, CA5A, CAAP1, CAB39, CAB39L, CABIN1, CABLES1, CABLES2, CABP1,
CACNA2D4, CACNB3, CACNG2, CACNG7, CACTIN, CACUL1, CACYBP, CAD, CAGE1, CALB2, CALCOCO1, CALCOCO2, CALD1, CALM1, CALM2, CALM3, CALR, CALR3, CALU, CAMK1, CAMK2B, CAMK2D, CAMK2N1, CAMKK1, CAMKMT,
CAMLG, CAMP, CAMSAP1, CAMSAP2, CAMSAP3, CAMTA1, CAMTA2, CAND1, CANT1, CANX, CAP1, CAPG, CAPN1, CAPN10, CAPN12, CAPN15, CAPN5, CAPN7, CAPNS1, CAPRIN1, CAPRIN2, CAPS2, CAPZA1, CAPZA2, CAPZB,
CARD10, CARD19, CARD8, CARF, CARINH, CARM1, CARS1, CARS2, CASC3, CASD1, CASKIN2, CASP10, CASP2, CASP3, CASP4, CASP6, CASP7, CASP8, CASP9, CASTOR2, CASTOR3P, CASZ1, CATSPER1, CATSPERB, CATSPERD,
CATSPERG, CAV1, CBFA2T2, CBFB, CBL, CBLB, CBLL1, CBLN2, CBLN3, CBR4, CBS, CBX1, CBX2, CBX3, CBX4, CBX8, CBY1, CC2D1A, CC2D1B, CC2D2B, CCAR1, CCAR2, CCDC102B, CCDC106, CCDC107,
CCDC110, CCDC117, CCDC12, CCDC121, CCDC122, CCDC124, CCDC126, CCDC127, CCDC134, CCDC137, CCDC138, CCDC14, CCDC142, CCDC144A, CCDC144NL, CCDC146, CCDC148, CCDC149, CCDC15, CCDC150, CCDC157, CCDC159, CCDC163, CCDC167, CCDC171,
CCDC174, CCDC177, CCDC18, CCDC183, CCDC186, CCDC191, CCDC192, CCDC22, CCDC24, CCDC25, CCDC28A, CCDC28A-AS1, CCDC30, CCDC32, CCDC34, CCDC38, CCDC40, CCDC43, CCDC47, CCDC51, CCDC57, CCDC59, CCDC6, CCDC61, CCDC63,
CCDC66, CCDC69, CCDC7, CCDC71, CCDC74B, CCDC77, CCDC82, CCDC83, CCDC85A, CCDC85C, CCDC86, CCDC88A, CCDC88B, CCDC88C, CCDC9, CCDC90B, CCDC91, CCDC92, CCDC97, CCDC9B, CCER1, CCHCR1, CCL15, CCL15-CCL14, CCL20,
CCM2, CCN1, CCN2, CCNA2, CCNB1, CCNB1IP1, CCNC, CCND1, CCND3, CCNDBP1, CCNE2, CCNG1, CCNG2, CCNH, CCNI, CCNJ, CCNK, CCNL1, CCNL2, CCNP, CCNQ, CCNT1, CCNT2, CCNY, CCP110,
CCPG1, CCR1, CCS, CCT2, CCT3, CCT4, CCT5, CCT6A, CCT6B, CCT7, CCT8, CCZ1, CCZ1B, CD163L1, CD164, CD247, CD274, CD276, CD2BP2, CD320, CD37, CD46, CD47, CD55, CD68,
CD70, CD72, CD80, CD8A, CDADC1, CDAN1, CDC123, CDC14B, CDC16, CDC20, CDC23, CDC25A, CDC25B, CDC25C, CDC26, CDC27, CDC34, CDC37, CDC37L1, CDC40, CDC42, CDC42BPB, CDC42BPG, CDC42EP4, CDC42SE1,
CDC42SE2, CDC45, CDC50A, CDC5L, CDC6, CDC73, CDCA2, CDCA3, CDCA4, CDCA5, CDCA7, CDCA8, CDH23, CDH24, CDHR2, CDHR3, CDIN1, CDIP1, CDIPT, CDK1, CDK11A, CDK11B, CDK12, CDK13, CDK16,
CDK18, CDK19, CDK2, CDK2AP1, CDK3, CDK4, CDK5, CDK5R1, CDK5RAP1, CDK5RAP2, CDK5RAP3, CDK6, CDK7, CDK8, CDK9, CDKAL1, CDKL3, CDKL4, CDKN1A, CDKN1B, CDKN2AIP, CDKN2C, CDKN2D, CDKN3, CDNF,
CDON, CDPF1, CDR2, CDS1, CDS2, CDT1, CDV3, CDYL, CEBPA, CEBPB, CEBPG, CEBPZ, CELF1, CELSR1, CELSR3, CEMIP, CEMP1, CENATAC, CENPA, CENPB, CENPBD1P, CENPC, CENPE, CENPH, CENPK,
CENPL, CENPN, CENPO, CENPP, CENPQ, CENPS, CENPS-CORT, CENPT, CENPU, CENPW, CENPX, CEP104, CEP112, CEP120, CEP128, CEP131, CEP135, CEP152, CEP162, CEP164, CEP170, CEP170B, CEP19, CEP192, CEP20,
CEP250, CEP290, CEP295, CEP350, CEP41, CEP44, CEP55, CEP57, CEP57L1, CEP63, CEP68, CEP76, CEP83, CEP85, CEP89, CEP95, CEP97, CEPT1, CERCAM, CERS2, CERS5, CERS6, CERT1, CES1, CES2,
CES3, CETN3, CFAP119, CFAP184, CFAP20, CFAP206, CFAP210, CFAP263, CFAP276, CFAP298, CFAP298-TCP10L, CFAP36, CFAP410, CFAP418, CFAP46, CFAP52, CFAP53, CFAP54, CFAP57, CFAP58, CFAP61, CFAP65, CFAP68, CFAP69, CFAP70,
CFAP74, CFAP90, CFAP91, CFAP95, CFAP96, CFAP97, CFAP99, CFB, CFDP1, CFL1, CFL2, CFLAR, CGB2, CGGBP1, CGN, CGRRF1, CHAC2, CHAF1A, CHAMP1, CHCHD1, CHCHD2, CHCHD3, CHCHD4, CHCHD5, CHCHD6,
CHCHD7, CHCT1, CHD1, CHD1L, CHD2, CHD4, CHD6, CHD7, CHD8, CHD9, CHDH, CHEK1, CHEK2, CHERP, CHFR, CHIC2, CHID1, CHIT1, CHKA, CHLSN, CHM, CHML, CHMP1A, CHMP1B, CHMP2A,
CHMP2B, CHMP3, CHMP4A, CHMP4B, CHMP4C, CHMP5, CHMP6, CHMP7, CHN2, CHORDC1, CHP1, CHPF, CHPF2, CHPT1, CHRAC1, CHRNA4, CHRNB1, CHRNE, CHST11, CHST12, CHST13, CHST6, CHST8, CHSY1, CHTF18,
CHTF8, CHTOP, CHUK, CHURC1, CHURC1-FNTB, CIAO1, CIAO2A, CIAO2B, CIAO3, CIAPIN1, CIB2, CIB4, CIC, CIDEC, CILK1, CIMAP3, CIMIP5, CINP, CIP2A, CIPC, CIRBP, CIRSR, CISD1, CISD2, CISD3,
CISH, CIT, CITED1, CITED2, CIZ1, CKAP2, CKAP2L, CKAP5, CKLF, CKLF-CMTM1, CKS1B, CKS2, CLASP1, CLASP2, CLASRP, CLBA1, CLCC1, CLCN2, CLCN3, CLCN5, CLCN6, CLCN7, CLDN1, CLDN12, CLDN14,
CLDN15, CLDN16, CLDN23, CLDN6, CLDN7, CLDND1, CLDND2, CLEC16A, CLGN, CLHC1, CLIC1, CLIC4, CLINT1, CLIP2, CLK1, CLK2, CLK3, CLK4, CLN3, CLN5, CLN6, CLN8, CLNS1A, CLOCK, CLP1,
CLPB, CLPP, CLPTM1, CLPTM1L, CLPX, CLSPN, CLSTN1, CLTA, CLTB, CLTC, CLTCL1, CLUH, CLUL1, CMAS, CMBL, CMC1, CMC2, CMC4, CMPK1, CMSS1, CMTM3, CMTM4, CMTR1, CMTR2, CNBD2,
CNBP, CNDP2, CNEP1R1, CNGA4, CNIH1, CNIH2, CNIH3, CNIH4, CNKSR1, CNKSR3, CNNM2, CNNM3, CNNM4, CNOT1, CNOT10, CNOT11, CNOT12, CNOT2, CNOT4, CNOT6, CNOT7, CNOT8, CNOT9, CNP, CNPPD1,
CNPY2, CNPY3, CNPY4, CNST, CNTD1, CNTN2, CNTNAP2, CNTNAP5, CNTRL, CNTROB, COA1, COA3, COA4, COA5, COA6, COA7, COA8, COASY, COG1, COG2, COG3, COG4, COG5, COG6, COG7,
COG8, COIL, COL19A1, COL27A1, COL4A3, COL9A2, COLEC11, COMMD1, COMMD10, COMMD2, COMMD3, COMMD3-BMI1, COMMD4, COMMD5, COMMD6, COMMD7, COMMD8, COMMD9, COMT, COMTD1, COP1, COPA, COPB1, COPB2, COPE,
COPG1, COPG2, COPRS, COPS2, COPS3, COPS4, COPS5, COPS6, COPS7A, COPS7B, COPS8, COPS9, COPZ1, COQ10A, COQ10B, COQ2, COQ3, COQ4, COQ5, COQ6, COQ7, COQ8A, COQ8B, COQ9, CORO1B,
CORO1C, CORO2A, CORO7, CORO7-PAM16, COTL1, COX10, COX11, COX14, COX15, COX16, COX17, COX18, COX19, COX20, COX4I1, COX5A, COX5B, COX6A1, COX6B1, COX6C, COX7A2, COX7A2L, COX7B, COX7C, COX8A,
COXFA4, COXFA4L2, COXFA4L3, CP, CPAP, CPB2, CPD, CPE, CPEB2, CPEB3, CPEB4, CPED1, CPLANE2, CPLX2, CPN2, CPNE1, CPNE8, CPOX, CPPED1, CPS1, CPSF1, CPSF3, CPSF4, CPSF4L, CPSF6,
CPSF7, CPT1A, CPT2, CPTP, CRADD, CRAMP1, CRAT, CRBN, CREB3, CREB3L3, CREB3L4, CREBBP, CREBL2, CREBRF, CREBZF, CRELD1, CRELD2, CREM, CRHR1, CRIP1, CRIP2, CRIPAK, CRIPT, CRK, CRKL,
CRLF3, CRLS1, CRNKL1, CRTAP, CRTC2, CRY1, CRY2, CRYBG1, CRYBG3, CRYGC, CRYGS, CRYM, CRYZ, CRYZL1, CS, CSAD, CSDE1, CSE1L, CSGALNACT1, CSGALNACT2, CSHL1, CSK, CSKMT, CSMD3, CSNK1A1,
CSNK1D, CSNK1G1, CSNK1G2, CSNK1G3, CSNK2A1, CSNK2A2, CSNK2B, CSPP1, CSRNP1, CSRNP2, CSRNP3, CSRP1, CST5, CST9, CSTB, CSTF1, CSTF2, CSTF2T, CSTF3, CSTPP1, CT62, CTBS, CTCF, CTDNEP1, CTDP1,
CTDSP1, CTDSP2, CTDSPL2, CTF1, CTIF, CTNNA1, CTNNAL1, CTNNB1, CTNNBL1, CTNND1, CTNS, CTR9, CTSA, CTSB, CTSC, CTSD, CTSH, CTSV, CTSZ, CTTN, CTTNBP2NL, CTU1, CTU2, CTXN2, CUEDC1,
CUEDC2, CUL1, CUL2, CUL3, CUL4A, CUL4B, CUL5, CUL7, CUL9, CUTA, CUTC, CUX1, CWC15, CWC22, CWC25, CWC27, CWF19L1, CWF19L2, CXADR, CXCL12, CXCL8, CXorf38, CXorf58, CXXC1, CXXC5,
CYB561A3, CYB561D1, CYB561D2, CYB5A, CYB5B, CYB5D1, CYB5D2, CYB5R4, CYB5R5, CYBA, CYBC1, CYC1, CYCS, CYGB, CYLD, CYP19A1, CYP20A1, CYP24A1, CYP2D6, CYP2E1, CYP39A1, CYP3A43, CYP46A1, CYP4V2, CYP51A1,
CYP7A1, CYP8B1, CYREN, CYRIB, CYSRT1, CYSTM1, CYTH1, CYTH2, CZIB, DAAM1, DAB1, DACT3, DAD1, DAG1, DAGLA, DAGLB, DALRD3, DAP3, DAPK1, DAPK2, DAPK3, DARS1, DARS2, DAXX, DAZAP1,
DAZAP2, DBF4, DBF4B, DBI, DBNDD1, DBNL, DBP, DBR1, DBT, DCAF1, DCAF11, DCAF12, DCAF13, DCAF15, DCAF16, DCAF17, DCAF4, DCAF5, DCAF6, DCAF7, DCAF8, DCAKD, DCBLD2, DCK, DCLRE1A,
DCLRE1B, DCLRE1C, DCP1A, DCP1B, DCP2, DCPH1, DCTD, DCTN1, DCTN2, DCTN3, DCTN5, DCTN6, DCTPP1, DCUN1D2, DCUN1D3, DCUN1D4, DCUN1D5, DCXR, DDA1, DDB1, DDB2, DDC, DDHD1, DDHD2, DDI2,
DDIAS, DDIT3, DDIT4, DDOST, DDR1, DDX1, DDX10, DDX11, DDX18, DDX19A, DDX19B, DDX21, DDX23, DDX24, DDX25, DDX27, DDX31, DDX39A, DDX39B, DDX3Y, DDX41, DDX42, DDX46, DDX47, DDX49,
DDX5, DDX50, DDX51, DDX52, DDX54, DDX55, DDX56, DDX59, DDX6, DDX60L, DEAF1, DECR1, DECR2, DEDD, DEDD2, DEF8, DEGS1, DELE1, DEMA1, DENND10, DENND1A, DENND1B, DENND1C, DENND2B, DENND3,
DENND4A, DENND4B, DENND4C, DENND5A, DENND6A, DENND6B, DENR, DEPDC1, DEPDC1B, DEPDC4, DEPDC5, DEPDC7, DEPTOR, DERL1, DERL2, DERPC, DESI1, DESI2, DET1, DEXI, DFFA, DFFB, DGAT1, DGAT2, DGCR2,
DGCR6L, DGCR8, DGKA, DGKG, DGKZ, DGLUCY, DGUOK, DHCR7, DHDDS, DHDH, DHFR, DHFR2, DHODH, DHPS, DHRS1, DHRS11, DHRS13, DHRS2, DHRS3, DHRS4, DHRS4L2, DHRS7B, DHTKD1, DHX15, DHX16,
DHX29, DHX30, DHX32, DHX33, DHX34, DHX35, DHX36, DHX37, DHX38, DHX40, DHX57, DHX58, DHX8, DHX9, DIABLO, DIAPH1, DIAPH3, DICER1, DIDO1, DIMT1, DIP2A, DIP2B, DIP2C, DIP2C-AS1, DIPK1A,
DIS3, DIS3L, DIS3L2, DISC1, DISP3, DIXDC1, DKC1, DKKL1, DLAT, DLC1, DLD, DLEU1, DLG2, DLG4, DLG5, DLGAP5, DLL1, DLST, DLX2, DLX4, DMAC1, DMAC2, DMAP1, DMKN, DMTF1,
DMWD, DMXL1, DMXL2, DNAAF1, DNAAF10, DNAAF11, DNAAF19, DNAAF3, DNAAF4, DNAAF5, DNAAF6, DNAAF8, DNAH11, DNAH14, DNAH2, DNAI1, DNAI4, DNAI7, DNAJA1, DNAJA2, DNAJA3, DNAJB1, DNAJB11, DNAJB12, DNAJB13,
DNAJB2, DNAJB4, DNAJB5, DNAJB6, DNAJB9, DNAJC10, DNAJC11, DNAJC12, DNAJC13, DNAJC14, DNAJC16, DNAJC17, DNAJC18, DNAJC19, DNAJC2, DNAJC24, DNAJC25, DNAJC25-GNG10, DNAJC27, DNAJC28, DNAJC3, DNAJC30, DNAJC4, DNAJC5, DNAJC7,
DNAJC8, DNAJC9, DNAL1, DNAL4, DNASE1, DNER, DNLZ, DNM1, DNM1L, DNM2, DNMBP, DNMT1, DNMT3A, DNMT3B, DNPEP, DNPH1, DNTTIP1, DNTTIP2, DOC2A, DOC2B, DOCK1, DOCK4, DOCK6, DOCK7, DOHH,
DOK1, DOK4, DOK7, DOLK, DOLPP1, DOP1A, DOP1B, DOT1L, DPAGT1, DPCD, DPF1, DPH1, DPH2, DPH3, DPH5, DPH7, DPM1, DPM2, DPM3, DPP3, DPP8, DPP9, DPY19L1, DPY19L3, DPY19L4,
DPY30, DPYSL5, DQX1, DR1, DRAM2, DRAP1, DRC2, DRC3, DRC4, DRC7, DRC9, DRD3, DRG1, DRG2, DROSHA, DSC2, DSCC1, DSE, DSG2, DSN1, DSP, DST, DSTYK, DTD1, DTD2,
DTL, DTNBP1, DTWD1, DTWD2, DTX2, DTX3L, DTX4, DTYMK, DUS1L, DUS2, DUS3L, DUS4L, DUSP11, DUSP12, DUSP16, DUSP18, DUSP28, DUSP6, DUSP7, DUSP9, DUT, DVL1, DVL2, DVL3, DXO,
DYM, DYNC1H1, DYNC1I2, DYNC1LI1, DYNC1LI2, DYNC2H1, DYNC2I1, DYNC2I2, DYNC2LI1, DYNLL1, DYNLL2, DYNLRB2, DYNLT2, DYNLT3, DYRK1A, DYRK1B, DYRK4, DZANK1, DZIP3, E2F1, E2F2, E2F3, E2F4, E2F6, E4F1,
EAF1, EAF2, EAPP, EARS2, EBAG9, EBNA1BP2, EBPL, ECD, ECE1, ECE2, ECH1, ECHDC1, ECI1, ECI2, ECSIT, ECT2, EDC3, EDC4, EDEM1, EDEM2, EDEM3, EDF1, EDRF1, EEA1, EED,
EEF1A1, EEF1AKMT2, EEF1AKMT3, EEF1AKMT4, EEF1AKMT4-ECE2, EEF1B2, EEF1D, EEF1E1, EEF1E1-BLOC1S5, EEF1G, EEF2, EEF2KMT, EEFSEC, EEIG1, EEIG2, EEPD1, EFCAB10, EFCAB11, EFCAB13, EFCAB14, EFCAB5, EFCAB7, EFEMP2, EFHB, EFHC1,
EFHD2, EFL1, EFNA1, EFNA3, EFNB1, EFR3A, EFTUD2, EGLN2, EGLN3, EGR2, EHD1, EHD4, EHHADH, EHMT1, EHMT2, EI24, EID2, EIF1, EIF1AD, EIF1AX, EIF1AY, EIF1B, EIF2A, EIF2AK1, EIF2AK3,
EIF2AK4, EIF2B1, EIF2B2, EIF2B3, EIF2B4, EIF2B5, EIF2D, EIF2S1, EIF2S2, EIF2S3, EIF3A, EIF3B, EIF3D, EIF3E, EIF3F, EIF3G, EIF3H, EIF3I, EIF3J, EIF3K, EIF3L, EIF3M, EIF4A1, EIF4A2, EIF4A3,
EIF4B, EIF4E, EIF4E2, EIF4E3, EIF4EBP1, EIF4EBP2, EIF4EBP3, EIF4ENIF1, EIF4G1, EIF4G2, EIF4G3, EIF4H, EIF5, EIF5A, EIF5A2, EIF5B, EIF6, EIPR1, ELAC1, ELAC2, ELAPOR1, ELAVL1, ELF1, ELF2, ELF3,
ELK3, ELK4, ELL, ELL3, ELMO1, ELMO2, ELMOD2, ELMOD3, ELN, ELOA, ELOB, ELOC, ELOF1, ELOVL1, ELOVL2, ELOVL6, ELOVL7, ELP1, ELP2, ELP3, ELP4, ELP5, ELP6, EMC1, EMC2,
EMC3, EMC4, EMC6, EMC7, EMC8, EMC9, EMD, EME1, EME2, EMG1, EMID1, EMILIN2, EML2, EML3, EML4, EML6, EMP2, EMSY, EMX1, ENC1, ENDOD1, ENDOG, ENDOV, ENGASE, ENHO,
ENKD1, ENKUR, ENO3, ENOPH1, ENOSF1, ENOX2, ENPP3, ENPP7, ENSA, ENTPD5, ENTPD6, ENTPD8, ENTR1, ENTREP3, ENY2, EOGT, EOLA1, EOLA2, EP300, EP400, EP400P1, EPAS1, EPB41, EPB41L4B, EPB41L5,
EPC1, EPC2, EPG5, EPHA1, EPHA10, EPHA2, EPHB3, EPHB4, EPHB6, EPHX1, EPHX2, EPM2A, EPM2AIP1, EPN1, EPOR, EPRS1, EPS15L1, EPS8, EPS8L3, ERAL1, ERAP1, ERBB2, ERBB3, ERC1, ERC2,
ERCC1, ERCC3, ERCC4, ERCC5, ERCC6, ERCC6L2, ERCC8, ERF, ERG28, ERGIC1, ERGIC2, ERGIC3, ERH, ERI1, ERI2, ERI3, ERICH1, ERICH6, ERLEC1, ERLIN1, ERLIN2, ERLN, ERMARD, ERMP1, ERN1,
ERO1B, ERP29, ERP44, ERRFI1, ERV3-1, ERVK3-1, ESCO1, ESCO2, ESF1, ESPL1, ESPN, ESPNL, ESRP2, ESRRA, ESS2, ESYT1, ESYT2, ESYT3, ETAA1, ETF1, ETFA, ETFB, ETFBKMT, ETFDH, ETFRF1,
ETHE1, ETNK1, ETNK2, ETS2, ETV2, ETV3, ETV4, ETV5, ETV6, EVA1A, EVA1B, EVC, EVI5, EVI5L, EWSR1, EXD1, EXD2, EXD3, EXO1, EXO5, EXOC1, EXOC2, EXOC3, EXOC3L1, EXOC3L4,
EXOC4, EXOC5, EXOC6B, EXOC7, EXOC8, EXOG, EXOSC1, EXOSC10, EXOSC2, EXOSC3, EXOSC4, EXOSC5, EXOSC6, EXOSC7, EXOSC8, EXOSC9, EXT1, EXT2, EXTL1, EXTL2, EXTL3, EYA1, EYA3, EZH1, EZH2,
EZR, F10, F11, F12, F13B, F2, F2RL1, F5, F7, F8, FA2H, FAABTP, FAAH, FAAH2, FAAP100, FAAP20, FAAP24, FABP1, FADD, FADS1, FADS2, FAF1, FAF2, FAH, FAHD1,
FAHD2A, FAM107B, FAM110A, FAM111A, FAM114A2, FAM117A, FAM117B, FAM120AOS, FAM120B, FAM120C, FAM131A, FAM133B, FAM135A, FAM135B, FAM13A, FAM13B, FAM13C, FAM149B1, FAM151B, FAM156A, FAM161A, FAM162A, FAM168A, FAM168B, FAM171A2,
FAM174A, FAM174C, FAM177A1, FAM182B, FAM185A, FAM186A, FAM187A, FAM193A, FAM193B, FAM199X, FAM204A, FAM20A, FAM216A, FAM217B, FAM219A, FAM219B, FAM220A, FAM222A, FAM222B, FAM227A, FAM227B, FAM228A, FAM228B, FAM229B, FAM234A,
FAM234B, FAM237A, FAM241A, FAM241B, FAM24B, FAM32A, FAM3B, FAM3C, FAM43A, FAM47E, FAM50B, FAM53C, FAM76A, FAM76B, FAM78A, FAM78B, FAM81A, FAM86B2, FAM8A1, FAM91A1, FAN1, FANCA, FANCB, FANCC, FANCD2,
FANCG, FANCI, FANCM, FANK1, FARP1, FARP2, FARS2, FARSA, FASN, FASTK, FASTKD1, FASTKD2, FASTKD3, FASTKD4, FASTKD5, FAT1, FAT4, FAU, FBF1, FBH1, FBL, FBLL1, FBLN1, FBN3, FBRS,
FBXL12, FBXL13, FBXL14, FBXL15, FBXL17, FBXL18, FBXL19, FBXL20, FBXL3, FBXL4, FBXL5, FBXL6, FBXL8, FBXL9P, FBXO10, FBXO15, FBXO16, FBXO2, FBXO21, FBXO22, FBXO24, FBXO25, FBXO28, FBXO30, FBXO31,
FBXO33, FBXO34, FBXO36, FBXO38, FBXO4, FBXO42, FBXO44, FBXO45, FBXO46, FBXO48, FBXO5, FBXO6, FBXO7, FBXO8, FBXO9, FBXW11, FBXW2, FBXW5, FBXW7, FBXW8, FBXW9, FCF1, FCGR2A, FCGRT, FCHSD1,
FCHSD2, FCSK, FDPS, FDX2, FDXACB1, FDXR, FECH, FEM1A, FEM1B, FEN1, FER, FERMT1, FERMT3, FERRY3, FEZ2, FEZF1, FGA, FGD4, FGD6, FGF21, FGF9, FGFR1, FGFR2, FGFR4, FGG,
FGGY, FGL1, FH, FHAD1, FHIP1A, FHIP1B, FHIP2A, FHIT, FHL3, FIBP, FICD, FIG4, FIGNL1, FILIP1L, FIP1L1, FIRRM, FIS1, FITM1, FITM2, FIZ1, FKBP14, FKBP15, FKBP1A, FKBP1B, FKBP2,
FKBP3, FKBP4, FKBP9, FKBPL, FKRP, FKSG59, FKTN, FLAD1, FLII, FLNA, FLOT1, FLOT2, FLRT3, FLT3LG, FLVCR1, FLVCR2, FLYWCH1, FMC1, FMNL1, FMNL2, FMNL3, FMO4, FMO5, FMR1, FN1,
FN3K, FN3KRP, FNBP4, FNDC3A, FNDC3B, FNIP1, FNIP2, FNTA, FNTB, FOS, FOSB, FOSL1, FOSL2, FOXA1, FOXA2, FOXA3, FOXJ1, FOXJ3, FOXK1, FOXK2, FOXL1, FOXN2, FOXN3, FOXO3, FOXO4,
FOXO6, FOXP1, FOXP4, FOXQ1, FOXRED1, FOXRED2, FPGS, FPGT, FRA10AC1, FRAT2, FRG1, FRMD3, FRMD5, FRMD6, FRMD8, FRRS1, FRS2, FRS3, FSAF1, FSCN1, FSD1, FSD1L, FSIP1, FSIP2, FST,
FSTL3, FTH1, FTL, FTO, FTSJ1, FTSJ3, FUBP1, FUBP3, FUCA1, FUNDC1, FUNDC2, FUOM, FUS, FUT1, FUT5, FUT6, FUT8, FUT9, FUZ, FXN, FXR2, FXYD2, FXYD6, FYCO1, FYN,
FYRD1, FYTTD1, FZD5, FZD9, FZR1, G2E3, G3BP1, G3BP2, G6PC3, G6PD, GAA, GAB1, GABARAP, GABARAPL1, GABARAPL2, GABPA, GABPB1, GABRE, GAD1, GADD45A, GADD45B, GADD45G, GADD45GIP1, GAK, GALE,
GALK2, GALM, GALNS, GALNT11, GALNT2, GALNT4, GALT, GAMT, GAN, GANAB, GANC, GAPDH, GAPVD1, GAR1, GAREM1, GARNL3, GARRE1, GARS1, GART, GAS2L1, GASK1A, GATA4, GATAD1, GATAD2A, GATAD2B,
GATB, GATC, GATD1, GATD3, GATD3B, GATM, GBA1, GBA2, GBF1, GCAT, GCC1, GCC2, GCDH, GCFC2, GCGR, GCHFR, GCLC, GCLM, GCN1, GCNT1, GCNT2, GCNT3, GCSH, GDAP1, GDAP2,
GDE1, GDF15, GDF5, GDF9, GDI1, GDI2, GDPD1, GDPD5, GEMIN2, GEMIN4, GEMIN5, GEMIN6, GEMIN7, GEMIN8, GEN1, GET1, GET3, GET4, GFER, GFI1, GFI1B, GFM1, GFM2, GFOD2, GFPT1,
GFUS, GGA1, GGA2, GGA3, GGACT, GGCT, GGCX, GGH, GGNBP2, GGPS1, GGT1, GGT7, GH1, GHDC, GHITM, GHRHR, GHRL, GID4, GID8, GIGYF2, GIN1, GINS1, GINS2, GINS3, GINS4,
GIPC1, GIPC2, GIT1, GIT2, GJB1, GK5, GKAP1, GLA, GLB1L, GLCCI1, GLCE, GLE1, GLG1, GLI4, GLIS2, GLIS3, GLMN, GLMP, GLO1, GLOD4, GLOD5, GLRA1, GLRX2, GLRX3, GLRX5,
GLS, GLT8D1, GLT8D2, GLTP, GLTPD2, GLUD1, GLUL, GLYATL1, GLYCTK, GLYR1, GMCL1, GMDS, GMEB1, GMEB2, GMFB, GMFG, GMPPA, GMPPB, GMPR2, GMPS, GNA11, GNA12, GNAI2, GNAI3, GNAL,
GNAS, GNAZ, GNB1, GNB1L, GNB2, GNE, GNG4, GNG7, GNL1, GNL2, GNL3, GNMT, GNPAT, GNPDA2, GNPNAT1, GNPTAB, GNPTG, GOLGA1, GOLGA2, GOLGA3, GOLGA4, GOLGA5, GOLGA7, GOLGA7B, GOLGA8A,
GOLGA8B, GOLGB1, GOLM2, GOLPH3, GOLPH3L, GOLT1A, GOLT1B, GON4L, GON7, GOPC, GORAB, GORASP1, GORASP2, GOSR1, GOSR2, GOT1, GOT2, GPAA1, GPALPP1, GPAM, GPANK1, GPAT3, GPAT4, GPATCH11, GPATCH2,
GPATCH2L, GPATCH3, GPATCH4, GPATCH8, GPBP1, GPBP1L1, GPC1, GPC2, GPCPD1, GPD1, GPD1L, GPER1, GPHA2, GPHN, GPHRA, GPHRB, GPI, GPKOW, GPN1, GPN2, GPN3, GPNMB, GPR107, GPR108, GPR137,
GPR137C, GPR146, GPR155, GPR158, GPR160, GPR162, GPR17, GPR176, GPR19, GPR21, GPR3, GPR35, GPR39, GPR6, GPRC5B, GPRC5C, GPS1, GPS2, GPSM2, GPSM3, GPT, GPT2, GPX1, GPX4, GRAMD1A,
GRAMD1C, GRB2, GRB7, GREB1, GREB1L, GRHPR, GRIA2, GRID2, GRIFIN, GRIK4, GRIN1, GRIN2C, GRIN3B, GRINA, GRIPAP1, GRK2, GRK4, GRK5, GRK6, GRM1, GRM2, GRN, GRPEL1, GRPEL2, GRWD1
